sulfur compound metabolic process
Bos taurus, Gene Ontology annotations

The chemical reactions and pathways involving the nonmetallic element sulfur or compounds that contain sulfur, such as the amino acids methionine and cysteine or the tripeptide glutathione.

Identifier: GO:0006790
Synonyms: sulfur metabolism; sulphur metabolic process; sulphur metabolism
Parent terms: is a metabolic process
Child terms with annotated genes: sulfur amino acid metabolic process (22); sulfate assimilation (2); acyl-CoA metabolic process (54); glutathione metabolic process (35); biotin metabolic process (2); lipoate metabolic process (1); coenzyme A metabolic process (14); thiocyanate metabolic process (2); sulfur oxidation (3); sulfide oxidation (2); alkanesulfonate metabolic process (7); S-methylmethionine metabolic process (1); thiamine-containing compound metabolic process (6); sulfur compound biosynthetic process (61); sulfur compound catabolic process (20); S-adenosylmethionine metabolic process (28); 3'-phosphoadenosine 5'-phosphosulfate metabolic process (3); sulfation (14); hydrogen sulfide metabolic process (2)
Aspect: biological process
Evidence codes: IBA biological aspect of ancestor; IEA electronic annotation

Genes annotated directly (3):
- CHST2 (carbohydrate sulfotransferase 2): involved in, IBA; IEA
- CHST3 (carbohydrate sulfotransferase 3): involved in, IBA
- CHST7 (carbohydrate sulfotransferase 7): involved in, IBA

Genes annotated directly: involved in, IEA (4):
- CHST4 (carbohydrate sulfotransferase 4)
- CHST6 (carbohydrate sulfotransferase 6)
- CDO1 (cysteine dioxygenase type 1)
- CHST8 (carbohydrate sulfotransferase 8)

Further genes annotated to more specific terms (174):
A0A3Q1M2L1, A0A3Q1MMF6, A0A3Q1N4J6, A0AAA9T4D8, ACACA, ACAT1, ACLY, ACOT12, ACOT2, ACOT8, ACOT9, ACP3, ACSL3, ACSL4, ACSM1, ACSM3, ACSM4, ACSS1, ADI1, ADO, AHCY, AHCYL2, APIP, BCKDHA, BCKDHB,
BHMT, BHMT2, BLMH, BTD, CAMKMT, CBS, CHAC1, CHAC2, COASY, COQ5, CPS1, CROT, CSAD, CTH, DBT, DCAKD, DGAT1, DGAT2, DLAT, DLD, DLST, DOT1L, DPEP1, DPEP2, ELOVL3,
ELOVL4, ELOVL5, ELOVL6, ELOVL7, ENOPH1, ETHE1, FAR2, FITM2, FMO1, FMO2, FMO3, G6PD, GCDH, GCLC, GCLM, GGT1, GGT5, GGT6, GGT7, GNMT, GPX1, GSR, GSS, GSTA1, GSTA2,
GSTA4, GSTA5, GSTK1, GSTO2, GSTT1, GSTT2, GSTT4, HAGH, HMGCR, HMGCS1, HMGCS2, HPGDS, HSD17B4, ICMT, INMT, LIAS, LOC100295687, LOC100300896, LOC112443696, LOC281806, LOC327709, LOC512541, LOC514658, LOC517828, LOC530653,
LOC783020, LOC783879, LOC785216, LPO, MARS1, MAT1A, MAT2A, MAT2B, MCEE, METTL1, METTL14, MICAL1, MICAL2, MLYCD, MMACHC, MMUT, MRI1, MTAP, MTHFR, MTR, MTRR, MVD, MVK, NIT1, NME1,
NNMT, NUDT19, OGDH, OPLAH, OXSM, PANK1, PANK2, PANK3, PANK4, PAPSS1, PAPSS2, PCCA, PDHA1, PDHA2, PDHB, PDHX, PMVK, PNMT, PPCDC, PPCS, PTER, PXDN, RNMT, SETD7, SETDB1,
SLC19A2, SLC19A3, SLC1A1, SLC25A19, SLC5A6, SOD1, SPRTN, SQOR, SUCLA2, SUCLG2, SULT1A1, SULT1B1, SULT1C2, SULT1C3, SULT1D1, SULT1E1, SULT2A1, SULT2B1, SULT6B1, SUV39H1, THTPA, TPK1, TPST2, VNN1
